Relations of Homo sapiens SERINC3 in curated interaction databases, through Pathway Commons

SERINC3 interacts with AGTR1 (IntAct/BioGRID) [PMID 28298427]; BMP10 (IntAct/BioGRID) [PMID 21988832]; CHMP4B (BioGRID) [PMID 31586073]; CUL4A (HPRD) [PMID 18381890]; DRD2 (IntAct/BioGRID) [PMID 28298427]; ECT2 (BioGRID) [PMID 31586073]; ELAVL1 (BioGRID) [PMID 19322201]; GRN (IntAct) [PMID 32814053]; HACD3 (IntAct/BioGRID) [PMID 17353931]; KDELR1 (IntAct/BioGRID) [PMID 17353931]; KDELR2 (IntAct/BioGRID) [PMID 17353931]; KRTAP4-12 (HPRD) [PMID 16189514]; MDFI (HPRD) [PMID 16189514]; MYB (HPRD) [PMID 18765672]; NLK (HPRD) [PMID 18765672]; P2RY1 (BioGRID) [PMID 33961781]; PEX1 (IntAct) [PMID 32814053]; PHB2 (IntAct/BioGRID) [PMID 17353931]; RIGI (BioGRID) [PMID 32513696]; RPS15 (IntAct/BioGRID) [PMID 21988832]; SEC61B (HPRD) [PMID 18381890]; SKP1 (HPRD) [PMID 10531037]; SLC16A1 (IntAct/BioGRID) [PMID 17353931]; SURF4 (IntAct/BioGRID) [PMID 17353931]; TRIM28 (IntAct/BioGRID) [PMID 30021884].
SERINC3 interacts with TSC1 (HPRD) [PMID 18381890]; TSC2 (HPRD) [PMID 18381890]; VDAC2 (IntAct/BioGRID) [PMID 17353931]; VDAC3 (IntAct) [PMID 17353931]; WFS1 (IntAct) [PMID 32814053]; XPO5 (IntAct/BioGRID) [PMID 17353931].